Thickened cortex of the ulna
Homo sapiens, Human Phenotype Ontology gene annotations

Abnormally increased thickness of the cortical layer of the ulna.

Identifier: HP:6000812
Parent terms: is a Thickened cortex of long bones; is a Cortical thickening of the forearm bones

Genes with this phenotype in their diseases (1):
- COL1A1 (collagen type I alpha 1 chain): Caffey disease (OMIM:114000)
